Organism: Rattus norvegicus
Source: miEAA, GO Annotations indirect mature

microRNAs (2):
rno-miR-146a-5p, rno-miR-27a-3p

microRNA set: interleukin-1 receptor binding (GO:0005149)
